Transcription factor: fs(1)h (female sterile (1) homeotic)
Species: Drosophila melanogaster
Database: TransmiR v3, ChIP-seq

Level 1: binding at a predicted promoter (151):
dme-mir-2496, dme-mir-4956, dme-mir-4985, dme-mir-4968, dme-mir-305, dme-mir-3643, dme-mir-306, dme-mir-4978, dme-mir-4919, dme-mir-4975, dme-mir-9384, dme-mir-12, dme-mir-190, dme-mir-11, dme-mir-967, dme-mir-4980, dme-mir-4969, dme-mir-9373, dme-mir-9379, dme-mir-31a, dme-mir-311, dme-mir-965, dme-mir-4964, dme-mir-33, dme-mir-92b,
dme-mir-9375, dme-mir-2b-2, dme-mir-2498, dme-mir-2493, dme-mir-2500, dme-mir-3642, dme-let-7, dme-mir-1013, dme-mir-313, dme-mir-4972, dme-mir-9372, dme-mir-4977, dme-mir-100, dme-mir-2a-1, dme-mir-34, dme-mir-4946, dme-mir-954, dme-mir-284, dme-mir-2279, dme-mir-1012, dme-mir-1016, dme-mir-2b-1, dme-mir-9374, dme-mir-4955, dme-mir-304,
dme-mir-276a, dme-mir-4984, dme-mir-1009, dme-mir-4962, dme-mir-9377, dme-mir-375, dme-mir-184, dme-mir-966, dme-mir-4974, dme-mir-315, dme-mir-4948, dme-mir-3644, dme-mir-1003, dme-mir-4961, dme-mir-4953, dme-mir-310, dme-mir-994, dme-mir-13b-2, dme-mir-281-1, dme-mir-9370, dme-mir-1001, dme-mir-4913, dme-mir-986, dme-mir-1005, dme-mir-9383,
dme-mir-2497, dme-mir-996, dme-mir-995, dme-mir-2282, dme-mir-4940, dme-mir-9b, dme-mir-3641, dme-mir-4981, dme-mir-4965, dme-mir-4971, dme-mir-4911, dme-bantam, dme-mir-125, dme-mir-4958, dme-mir-9371, dme-mir-193, dme-mir-4914, dme-mir-4970, dme-mir-312, dme-mir-998, dme-mir-79, dme-mir-9376, dme-mir-4954, dme-mir-308, dme-mir-9382,
dme-mir-10, dme-mir-989, dme-mir-2495, dme-mir-992, dme-mir-252, dme-mir-991, dme-mir-11182, dme-mir-4918, dme-mir-2489, dme-mir-4951, dme-mir-4952, dme-mir-1008, dme-mir-4943, dme-mir-2a-2, dme-mir-4944, dme-mir-279, dme-mir-7, dme-mir-9380, dme-mir-1015, dme-mir-988, dme-mir-2281, dme-mir-277, dme-mir-3645, dme-mir-282, dme-mir-2501,
dme-mir-4949, dme-mir-278, dme-mir-980, dme-mir-2491, dme-mir-10404, dme-mir-92a, dme-mir-9c, dme-mir-281-2, dme-mir-283, dme-mir-970, dme-mir-2494, dme-mir-4987, dme-mir-4957, dme-mir-1006, dme-mir-2283, dme-mir-275, dme-mir-4942, dme-mir-14, dme-mir-8, dme-mir-87, dme-mir-318, dme-mir-4947, dme-mir-307a, dme-mir-999, dme-mir-4912,
dme-mir-4967
